Innate lymphoid cell 1, Adipose tissue
Homo sapiens, CellMarker 2.0

Cell Ontology: CL:0001077
Papers: Single-cell sequencing of human white adipose tissue identifies new cell states in health and obesity. Nature immunology 2021 (PMID 33907320)
Tissue: Adipose tissue
Condition: normal

Marker genes (3):
- IFN-γ: experiment (PMID 33907320)
- IL2 (interleukin 2): reported as IL-2; experiment (PMID 33907320)
- TBX21 (T-box transcription factor 21): reported as TBET; experiment (PMID 33907320)
